Organism: Sus scrofa
Source: Gene Ontology annotations
Aspect: cellular component
Evidence codes: IBA biological aspect of ancestor; IEA electronic annotation

Genes annotated directly (3):
- DPM1 (dolichyl-phosphate mannosyltransferase subunit 1, catalytic): part of, IEA
- DPM2 (dolichyl-phosphate mannosyltransferase subunit 2, regulatory): part of, IBA; IEA
- DPM3 (dolichyl-phosphate mannosyltransferase subunit 3, regulatory): part of, IBA; IEA

GO term: dolichol-phosphate-mannose synthase complex
A protein complex that possesses dolichyl-phosphate beta-D-mannosyltransferase activity; contains a catalytic subunit, a regulatory subunit, and a third subunit that stabilizes the complex. In human and several other metazoa, the subunits are named DPM1, DPM2 and DPM3, respectively.
Identifier: GO:0033185
Synonyms: dolichyl-phosphate beta-D-mannosyltransferase complex; DPM synthase complex
Parent terms: is a mannosyltransferase complex
